NFATC1 (nuclear factor of activated T cells 1)
Homo sapiens, ChEA3 tissue library, ovary

Content: genes co-expressed with the factor in samples of this tissue

Co-expressed genes (300):
NLRC3, TBC1D22A, LIMD2, H2BP1, HBA1, PTPRCAP, PRKD2, TMC8, ATP2A3, RBM33, ADRA2A, ARHGAP45, MAPK9, MMP9, CCDC88C, FCGR2A, NLRC5, RASAL3, KMT2B, VEGFB, FBLN2, CORO1A, SASH3, SPN, GSE1,
ZNF446, CACNA1H, IRF8, WDFY4, PEPD, ZAP70, TIFAB, TRBC1, GMIP, SCNN1D, ZBTB45, D2HGDH, ZNF75A, MYO1G, NHSL2, SEPTIN1, CARMIL2, TBC1D10C, ITGAL, MNT, TNFRSF4, CD37, SLC22A20P, TYMP, GRK2,
SIPA1, NAPSB, PSMB10, BAZ2A, RNF44, CPNE5, PLXNA1, BCL11B, MGAT3, CCL21, GGA2, GRAP, FCMR, CD79A, CD79B, CDC5L, AKNA, IKZF1, FZR1, CHFR, RASGRP2, ICOSLG, RUNX3, IGHA1, CD27,
DLGAP3, SH3TC1, RASA4, HES7, IGLL5, MS4A1, ADCY9, TNFRSF14, ABTB1, CD7, SETD1B, NLRP1, CSK, CTB-133G6.1, CTDP1, CYBC1, PTK2B, CD68, IGLV1-51, CD22, ESCO1, AC016739.2, IGHG2, NCOR2, CTDSP1,
SKIDA1, ATP13A2, STAB1, NOTCH1, CBFA2T3, ARHGEF1, HNRNPA1L3, DGKA, SCAND3, LRFN3, ADGRG5, TAS1R3, PPP1R12C, DBP, HINT3, KLF13, ZNF652, CTBP1, SDHAP2, ITGB2, LRP3, MEF2D, RELB, CD3E, PLXNB2,
PRMT2IP, SIAE, LILRA4, CSKMT, TRABD, SBF1, NOS1, PRR12, RNH1, PSD4, HLX, GAK, S1PR4, NKD2, OBSCN, MZB1, KIAA2013, FOXK1, RAC2, COPE, RNPEPL1, DGKQ, CTC1, MRNIP, TENT5C,
PARP10, LFNG, PRPF40B, PRDM15, MPEG1, MAX, PALD1, LRRC25, IGHG3, JAK3, STAT5A, IGHV1-46, FERMT3, GUK1, UBA7, NOP56, ANO9, TRAC, TECPR1, DBNL, PKD1P5, LDLRAD4, ZNF316, RHBDF2, IGLV4-69,
POM121, SKI, ADGRA2, ERF, GIGYF1, SH2D3C, ITGB7, SEMA4D, RASSF1, NPEPL1, C1QC, GP1BA, CCDC88B, POU2F2, DACT3, MN1, ARHGAP4, NRROS, RP11-231C14.4, WFS1, ZBTB12BP, TIRAP, ZDHHC8, MAP4K1, RALGDS,
RENBP, MIB2, TRAF1, MAU2, IL2RB, KLHL26, LRP1, LZTR1, CST3, INF2, CARD11, MYO9B, PML, TRBC2, PACS2, IFNLR1, ARHGAP27, PPP1R26P1, SLC15A3, VANGL2, AHDC1, ARVCF, GPR68, RAI1, PGGHG,
IL21R, SELPLG, PLXND1, IL4I1, CLDN5, RAD9A, ARRDC2, CARNS1, HDAC10, DOCK8, BANP, SLC12A7, TMEM127, TTYH3, TOM1, COL6A2, HHIPL1, RMND5B, IGLV9-49, IGHG1, ANKRD13D, MICALL2, SDF2L1, PARVG, LCK,
SGSH, TMEM79, PF4, IGKV1-39, TMEM175, IGHG4, TNK2, PCNX3, UNC93B1, DENND1C, SSX5, VPS51, HDAC5, GMPPB, TCIRG1, DERL3, MED24, MED16, CLDN3, TBC1D27P, CCAR1, TMEM129, GATD3, ELN, SNED1,
TMEM119, ARHGEF10L, PPP1R37, ARHGAP30, JAG2, MAN2B1, CHST12, KIF21B, DTX2P1, KDM4B, CIMAP1B, H4C9, FBXL15, RBM38, IGHD, GFI1, ERICH1, C19orf48P, RABEP2, PTAFR, RNASE10, CHRNB1, IRF7, CCL19, AC003006.7
